megakaryocyte differentiation (GO:0030219)
Homo sapiens, miEAA, GO Annotations indirect mature

microRNAs (120):
- hsa-miR-1-3p
- hsa-miR-10b-3p
- hsa-miR-1225-3p
- hsa-miR-1228-3p
- hsa-miR-1233-3p
- hsa-miR-124-3p
- hsa-miR-142-3p
- hsa-miR-147a
- hsa-miR-15a-5p
- hsa-miR-183-5p
- hsa-miR-192-5p
- hsa-miR-1972
- hsa-miR-200c-3p
- hsa-miR-204-5p
- hsa-miR-205-3p
- hsa-miR-210-3p
- hsa-miR-211-5p
- hsa-miR-212-5p
- hsa-miR-215-5p
- hsa-miR-223-3p
- hsa-miR-24-3p
- hsa-miR-29a-3p
- hsa-miR-29b-3p
- hsa-miR-29c-3p
- hsa-miR-302c-5p
- hsa-miR-30c-5p
- hsa-miR-3121-3p
- hsa-miR-3130-5p
- hsa-miR-3143
- hsa-miR-3151-5p
- hsa-miR-3178
- hsa-miR-320a-3p
- hsa-miR-320b
- hsa-miR-320c
- hsa-miR-320d
- hsa-miR-335-5p
- hsa-miR-340-3p
- hsa-miR-342-3p
- hsa-miR-342-5p
- hsa-miR-3617-5p
- hsa-miR-3621
- hsa-miR-3650
- hsa-miR-3659
- hsa-miR-3663-5p
- hsa-miR-374b-5p
- hsa-miR-375-3p
- hsa-miR-377-3p
- hsa-miR-378a-5p
- hsa-miR-379-5p
- hsa-miR-3911
- hsa-miR-3922-5p
- hsa-miR-3942-3p
- hsa-miR-423-3p
- hsa-miR-4284
- hsa-miR-4429
- hsa-miR-4434
- hsa-miR-4447
- hsa-miR-4455
- hsa-miR-4472
- hsa-miR-4482-5p
- hsa-miR-4516
- hsa-miR-451b
- hsa-miR-4531
- hsa-miR-4640-3p
- hsa-miR-4640-5p
- hsa-miR-4650-5p
- hsa-miR-4651
- hsa-miR-4658
- hsa-miR-4664-5p
- hsa-miR-4710
- hsa-miR-4719
- hsa-miR-4726-5p
- hsa-miR-4764-3p
- hsa-miR-4780
- hsa-miR-4790-5p
- hsa-miR-4802-5p
- hsa-miR-486-3p
- hsa-miR-491-5p
- hsa-miR-499a-3p
- hsa-miR-499b-3p
- hsa-miR-500a-5p
- hsa-miR-500b-3p
- hsa-miR-5100
- hsa-miR-561-5p
- hsa-miR-5682
- hsa-miR-5703
- hsa-miR-574-5p
- hsa-miR-577
- hsa-miR-585-5p
- hsa-miR-601
- hsa-miR-608
- hsa-miR-6131
- hsa-miR-618
- hsa-miR-621
- hsa-miR-641
- hsa-miR-644a
- hsa-miR-6499-5p
- hsa-miR-6514-5p
- hsa-miR-6737-5p
- hsa-miR-6742-5p
- hsa-miR-6747-5p
- hsa-miR-6790-3p
- hsa-miR-6790-5p
- hsa-miR-6796-5p
- hsa-miR-6798-3p
- hsa-miR-6807-5p
- hsa-miR-6812-5p
- hsa-miR-6819-5p
- hsa-miR-6821-3p
- hsa-miR-6827-3p
- hsa-miR-6843-3p
- hsa-miR-6848-3p
- hsa-miR-6867-5p
- hsa-miR-6871-3p
- hsa-miR-6895-3p
- hsa-miR-6895-5p
- hsa-miR-7855-5p
- hsa-miR-8485
- hsa-miR-9-5p
- hsa-miR-98-5p
